Organism: Bos taurus
Source: Gene Ontology annotations
Aspect: biological process
Evidence codes: IBA biological aspect of ancestor; IEA electronic annotation; ISS sequence or structural similarity

Genes annotated directly (8):
- HOMER1 (homer scaffold protein 1): involved in, IBA
- GRAMD2A (GRAM domain containing 2A): involved in, IBA; IEA
- SARAF: involved in, IEA; ISS; IBA
- VASP (vasodilator stimulated phosphoprotein): involved in, IBA
- CD84 (CD84 molecule): involved in, IEA
- HOMER3 (homer scaffold protein 3): involved in, IBA
- EFHB (EF-hand domain family member B): involved in, IBA; IEA
- STIM1 (stromal interaction molecule 1): involved in, ISS

GO term: regulation of store-operated calcium entry
Any process that modulates the frequency, rate or extent of store-operated calcium entry.
Identifier: GO:2001256
Synonyms: regulation of capacitative calcium entry; regulation of SOCE; regulation of store-operated calcium import
Parent terms: is a regulation of calcium ion transport
Regulates: regulates store-operated calcium entry
